EOMES (Homo sapiens): relations recorded in MSigDB transcription factor motif sets

EOMES has its expression controlled by EN1; HOXA4; HSF1; IRF1; LEF1; MAZ; MSX1; PAX4; PRRX2; REPIN1; TLX2; VSX1.